Organism: Homo sapiens
Source: Harmonizome dataset Allen Brain Atlas Adult Human Brain Tissue Gene Expression Profiles
Set type: tissue
Association: gene-tissue associations by differential expression of gene across tissues
Measurement: gene expression by microarray

High expression (736):
CEBPA-DT LRRC20 TRIP13 HMGCL CDK1 MGAT3 OR2T5 CHEK2P2 FREM3 ZNF574 FAM110C KIF22 ASB2 ZBTB24 SPMAP2 OSTN GSG1 SPIRE1 TCERG1L IQCF3 SACK1H DENND6B ZNF449 SLC8B1 METAP1
INPP4A DCDC2 PTRH2 PLXNA1 PF4 PPP1R26 NOTUM ANAPC7 WDR86-AS1 TWIST2 SYT13 PLPBP DHX37 BCKDK COL23A1 ZFR OVOL2 LOC646548 GMPPB KCTD15 SND1-IT1 TIMM29 ZNF408 PGA3 IL36R
NECTIN3 CMTM4 COASY NOL4 CLPB ZNF628 ACOT8 PITPNM3 FHL3 HTR3B NBAS FFAR2 ARK2C CRYGN ARPC2 GYPE KLHL25 WDR24 ATP6V0A1 CAPN12 IP6K1 BSG MED16 SFTA1P KLHL14
MT3 POC1A SIRPB1 FZD3 CELF4 ASPM GNB4 DUSP11 JMJD4 TPPP2 GALNT17 ANKRD46 BRI3BP LASP1 TRIM71 DES CFB RGR ACOT2 TMEM170B TTTY4B THOP1 CNTN3 HSF1 XYLT1
ASXL3 BAD PPP5C MAPK11 GPRASP1 SPPL3 HGFAC HDAC9 GDPGP1 DDX41 ENO1 EPN1 FARP1 NTRK2 ARHGAP35 NUDT9P1 HDIP1 SPINK9 CDK7 NAA10 GATB CIMIP2A UBA1 MYLK3 NEK2
P2RX5 CT47B1 STXBP5 GCNT4 PRSS45P FXYD6 OTUB2 OR4F21 PTGFRN BTBD1 CYP46A1 OR2A12 PHTF2 PROSER3 GRIN3A GPRIN1 DCTN5 PRKAR1B AADAT TRAP1 CHPF CENPBD2P EXOC3-AS1 BASP1-AS1 ADAT1
SPRYD3 PMPCA NMU DUSP6 AP1M2 FERRY3 ALDH8A1 ATF7IP2 ARHGDIG TNPO2 PYDC2 ABCG5 EFCAB6 AP3B2 AXL LRFN2 ARHGAP10 NLE1 HSFX1 CNTN5 FAM24A NKRF PLAC9 RHCG TNFRSF11A
PPEF1 LYZL4 UBXN11 MCHR2 LAGE3 ARL10 TNFRSF14 RIC8A TOMM20P4 XPO7 FRMPD2 PRTN3 PAPSS2 HTRA2 NUP50 CCDC24 MED15 NUDT14 ZNF7 ACACA RPL7L1 XKR4 OSR1 TANGO6 SRM
DYRK1A MARCHF11 IQGAP3 ABCB8 TMEM132A EEIG2 ARRDC1 WDR47 HSPBP1 ARHGAP28 TBCD ALPL NMT1 GPR26 GJB5 SPATS2L ARL15 TMEM53 ZNF513 ZBTB45 BEND4 GNB1 WDR31 AP2M1 NEURL1B
DUSP28 HHIPL1 ATP6V0C RHOV ATP9A OR2M1P ZNF425 RAB11FIP1 VKORC1L1 ERBB4 EOLA1 OTOGL STK32C NDUFA5 FBXL2 VPS26B CDC6 H4C12 RAB32 PTPN9 FFAR3 HERC6 PLXND1 FAM171A2 MOV10L1
PSMG3-AS1 KLF8 EMID1 MRPL28 CHCHD2 HDAC5 CCL4 ASGR2 GGCT SRRD WNT10B SHANK2 PNCK EHBP1L1 PDE8B NR2F6 CDH13 RFX3 INGX CDC42EP3 TECPR1 PGM2L1 TOMM6 NANOS3 CSPG5
GOSR2 JOSD1 ESS2 CYP21A2 METTL21C LYPD8 KIF21B LBX1 CDK20 MKKS LOC400684 ADGRB1 PLPPR3 ADM5 ATOH7 TMEM65 RC3H2 FBXL18 CLBA1 POMK GRPR SEC14L2 GID4 GNG3 CYRIA
ACTR5 COA7 SYT5 HS6ST3 PIN1P1 SCARA5 ACAT1 AGRN B4GALNT3 PLEKHJ1 RTP1 CDK5R1 SEMA4F SHANK1 HGSNAT PTTG3P BABAM2 STYK1 DUX4L15 TYW2 KCNB2 BIN3 RS1 CROT TMEM150C
SIRT3 ZNF517 TOM1L1 FBXW9 SYT16 RSPH10B MMAA GRM2 USP12 DOK2 NKD2 SLC29A4P1 DTX1 CRSP8P RRP7BP USP20 CYP4Z2P RIMBP2 NTRK3 SLC16A2 EVL PKNOX2 TMEM52 H4C13 PRRC2B
ZNHIT3 ARHGEF3 TMEM200C GPC1 C19orf73 SEPTIN3 BNIP1 JAZF1 DKK2 PHF24 B4GALT2 LRRC24 MON1A APOC4 CIP2A SNX8 INSL5 PCDH20 RBM24 JAG2 KHDRBS2 UBE2W C1orf21 UNC5D PNMA8A
KCNG1 SRR CBLN2 OBSCN-AS1 LCMT1 PIGX DIO2 CC2D2A HAPSTR1 SLC6A20 ITPK1 CFAP157 MED27 GPR148 RABIF TPGS1 RAPH1 MPV17 TSPAN17 CYP2C18 C12orf43 TLCD1 ARL16 TECTA SPG7
CRELD1 AVPR1A PRR19 RILPL2 MEIOB FAM20B PCARE NT5DC3 ADD2 TIMM8A TGFBI UMODL1-AS1 GABRA3 MYRIP TLN2 SLITRK4 MAD1L1 CCL1 PCDHB9 MFGE8 OXCT1 ASTN1 DCAF11 SLC9A6 MCHR1
COMMD7 STXBP1 GYPB MED8 VPS26C MTRFR ABR SLC6A17 HSF2BP SDK1 EAF2 DCHS2 TADA1 SPTBN2 ATP6V1C1 NR2F1 SPATA33 ACKR3 VEZT RNF24 ACADS OPCML USF1 SYN2 GTPBP6
CXCL14 HSD11B1L CHPT1 CHMP2A DENND1A PPP1R13B CMTM8 SLN PXMP4 FOSL1 EXD1 ADAP1 VPS37B R3HCC1 RIPOR1 LOC728613 ATP5MJ CCDC124 MYL6B MAP6 ARMC10P1 ANKRD18DP PTPRN HGF LRRC73
CYTH3 CSAG1 IPO5 PRKG2 RASGRF2 TMEM234 PIGQ FXYD2 CRIP2 SLC39A10 TPM3 RUSC1 CRMP1 NDUFV1 WDR54 TMEM160 MZT2B NUS1 RBBP7 SCYL1 NEURL3 IMP4 FAM238C CHCHD6 PIK3R1
NUBPL NDUFAB1 CCDC85A GNAQ AKR1E2 DGCR6 DCX SLC38A7 FREM2 AHSG ADORA2B LINC00442 LRFN3 DPYSL4 ADCY2 DUSP2 RNF38 OR1N2 XPNPEP2 CACNG7 FOXRED2 GRAMD4 OLFM3 RASA4CP SPMIP8
KCNH5 ACVR2A GLDC LOC100287728 BLOC1S3 DYRK1B SLC39A3 TRABD2A PCDH8 HABP2 SVOP RAB27B CYP1A1 CCDC68 CHMP1A SLC17A3 TCAP VPS25 FOXF2 UBL4A KLK5 CLDN10 ACTR3BP2 MESP2 NAT14
CERS6 NAPB C1QL3 TAF7L SPATC1L SPRN IFT122 REXO4 SIK2 PLD3 HFE DDX51 CPSF4 PDE4D FBXL15 STK25 CACNA1C LCN15 ANKRD34A RNF19A PRODH DHDH TGFBRAP1 SH2D3C PRR5-ARHGAP8
ABLIM2 GLRA3 SPMIP2 SELENOI SPATS2 CCSAP CMAHP EIF2AK4 AP1M1 GPM6A ADAMTS19 YPEL5 GJD4 SHISA9 NHP2 TSPAN14 MRTFA TUBA4B LZTFL1 CCN3 TRAPPC9 ST6GAL2 PAH POLE4 CACNA1F
ATP5MK PTGS2 ACOX3 SYT10 CBLN4 SNX3 RLBP1 MAEL H4C11 TICAM1 TMEM108 TMEM131 IRS2 LOC441268 GRK6 ANAPC2 FIBP CD276 BAIAP2L2 SPRY1 SMIM29 SPIN1 LMBRD2 METTL6 XAB2
TPX2 DHX36 NDUFS5 SLITRK5 NR4A3 RTL8C COLEC10 HECTD2 PIN1 AQP9 FNIP2 DBNL AMPD2 DGKA MOCS3 USE1 AKAP11 CDH10 R3HDM4 KRT16P2 GDI1 FMNL1 CASC15 LINC00324 TUBA4A
AP2B1 PPP1R16A RLIG1 QTGAL KLHDC8B ADTRP GPR31 NICN1 PI4KA LINC00622 RSPH9 DHX30 MRPL49 CUX2 BMAL2 PP12613 PLAAT1 CPT1C AGBL1 COL5A3 GADD45GIP1 PSMA6 SLC26A4-AS1 GRIK1 EXD3
ARHGEF28 KLHDC3 MARCHF6 HSPB3 TPI1 EXOSC4 HTT MRM3 SFTPD GULP1 TIPE1 PNPLA6 PRAP1 DPY19L2P3 LY86-AS1 C2orf80 DGCR6L SERTM1 CCDC62 ATG9A CPNE7 SYN1 MSX1 UBE3D ILDR2
MCRIP1 DMGDH SLC4A3 PNOC NBL1 NKPD1 PPP4R4 GPR63 SAP130 SLC39A12 RASAL2 TMEM74B DNAJA1 SERP1 SYT17 VPS37C COG5 PAK6 ANAPC15 RAB38 NWD2 TPI1P2 BBLN FETUB NUMBL
ZDHHC4 NDUFA13 SH3RF1 COL20A1 LINC01114 FIG4 PUM3 NCAM1-AS1 MRPL37 NR1H3 CCDC158

Low expression (835):
JCHAIN, HTR6, AQP8, OR5V1, KCNJ5-AS1, IDO1, PDCD4, TMEM253, C12orf60, STAT5A, FAM186B, OR51S1, KRTAP5-8, TYMSOS, HAGLR, KRTAP10-2, NR1I3, LENG9, ISM2, LOC100130285, SBSN, TFAMP1, PIGN, TRIM72, LOC100130357,
PCGF2, LOC646513, CHD1L, ZNF580, KTI12, GPR150, TTC7A, XKR8, ZNF274, BMF, USP54, IP6K3, NAT1, TNF, EFNA1, CTNNA3, TDH, TRPV5, FLYWCH2, H2AC6, ITGB2, ARHGAP27, OR52R1, OR14A16, KRT4,
SELENOP, PIGC, SLC18A1, DND1, DUOXA2, BCDIN3D, SIGLEC17P, FAM178B, STMP1, TP53INP2, HNF1A, MYOT, PLEKHG4, ZP2, LRRC3, ADRB3, APBA3, ST18, CIMAP1C, CCDC97, MTFR1, ATP5PB, UHRF1, ACTRT1, ATAD3C,
SLC9B1P1, BAZ1A, FAM107B, CGN, TBC1D12, SNX29, FOXB1, LINC03122, TMC7, HERC2P4, EOLA1-DT, CEACAM21, AVP, RTP2, STKLD1, TRPM5, SERPINE1, VSIG2, ANP32B, TNFSF14, LOC644135, TMEM14EP, ATP10B, PDZK1, TRAM1,
GABRR3, KRTAP9-8, OR6Q1, ASF1B, TPT1-AS1, CLEC12A, UVSSA, OR5K3, CATSPERG, PI15, HHIP-AS1, OSTCP1, FAT2, PAIP2B, PTPDC1, PHF5A, CDPF1, KIAA1143, R3HDML, LOC100129104, ISX, PRM3, SPANXA2-OT1, SYVN1, BTD,
KRTAP3-1, SYNE3, TBX19, L3MBTL2, WDR5B, TMPRSS7, ZFPM1, ANP32CP, ZNF799, SNIP1, GREB1L, DDX11L2, GDPD3, TMEM87A, GGT3P, RASGRP3, SLC43A3, CECR2, F2RL1, OR10P1, CDC45, CERS2, ICOSLG, LPXN, MAB21L3,
NXF3, DUOXA1, LINC01061, SOAT1, HCG27, LINC01126, LRCH4, DPF2, MAP4, MASP2, PTPN7, CCNE2, PRCD, BST1, ITPRIP, ARHGAP27P1, PRIMA1, OR8H2, TGM7, DMRTC2, IRF2, C18orf54, LOC493754, MTNR1A, CCDC17,
VCAN, CLDN15, DDX52, CPA4, TRIM55, CCR9, PRR5L, AK2, CDKN2A-AS1, YDJC, CCDC40, CYP4B1, PTCD3, LOC341378, PAK2, LAPTM4A, EGFL8, SLC6A5, LRRC30, SERPINA3, HERC3, NCKAP5L, TMEM278, MAGEA6, INTS5,
LMX1B, OR8B8, CALR, LOXHD1, GPX8, CCR7, CTDSP1, CEP85, ZNF114, LINC00602, TJAP1, GABPA, SLC25A53, NMUR1, DNAJC22, TMEM272, KIF20A, FAM225A, ZNF592, KDR, LOC554207, LMNB2, DDX43, IRX5, PNPLA5,
NSUN2, USP3, EBF4, CLDN11, SPCS2, LOC643441, ARID2, NIPAL1, TPT1P8, PLPP2, TNMD, SMCR8, NEU3, CLMN, STAG2, TMC8, ALPK1, ARHGEF37, SLC6A16, DOLPP1, NAP1L1, GPBAR1, IL6, NPBWR1, GREM1,
TSPAN32, FNTA, CAVIN1, TPT1P13, ZNF295-AS1, ADAMDEC1, TFCP2L1, GPR179, TMEM165, HASPIN, PRMT3, NUSAP1, TMEM209, DLK1, NXT1, ZNF491, LOC389834, TSPAN15, LPO, OR1I1, NRIP2, TCAF2, NUTM2F, DUSP10, BMP10,
RNF130, POLE2, RPL3L, DNASE1, C19orf25, OR6C2, ANXA2R, ADAMTS18, CDKN2A, LILRA4, OR4D2, REEP3, CTAGE10P, HOXD3, AGBL2, ZNF662, TTR, GPT, SFN, GNRHR, POLR2M, C9orf85, XCR1, LOC100128843, KCNK9,
TMEM150B, CCDC13, CHD7, KRTAP10-3, ENPP3, PRM2, LRRC63, ITIH1, HPX, SRSF6, LIPI, KRTAP4-11, LSR, TCIRG1, NUDT12, NEUROG1, LMAN1L, ZSWIM8, ASB4, CARINH, GPX5, ATAD2B, RASSF2, GTPBP3, SGK1,
BUD13, SRSF3, EFCAB14, AEN, ITGB1BP2, DNAI1, ZNF496, CASQ2, MRAP, CELA3A, ACP7, KCNK6, ZNF431, TOMM20L, GLMP, MAPT-AS1, LRRC26, ANKIB1, SUGT1P1, NCR2, GCK, HNRNPA1L2, SCIN, TEKT4, RORC,
TARS3, TRAF1, PODN, OR2T12, IL17RE, SIRPD, NBR2, PXN, ADAM6, KRABD1, RAPGEF6, SMR3A, TEKT3, VEZF1, NPY6RP, LOC732272, ANP32E, FER1L5, ZNF665, HOMEZ, CDC42EP1, SMC4, ABCA8, WNK1, POU2AF1,
COL27A1, MCM7, DICER1, KRT3, LINC01002, TPT1, TRDN, ZBED3, FOXN2, ROM1, COX6B2, UCN3, BAGE, WASHC5, TTK, CLEC10A, KRTAP9-4, EME1, TULP3, RLN3, NHERF2, SCGB1A1, OR10W1, RARG, PBRM1,
SET, C3orf22, RELT, JPT2, F2, SNRNP35, FHIP1A, RTTN, LOC286359, KRTAP5-9, LRRC37A16P, CEP104, MYCBPAP, TMEM37, H3Y1, MRGPRG-AS1, TALDO1, C1orf210, MMS22L, TLL2, TSPAN8, KCNRG, TMPRSS2, NAT8B, GPR119,
ARSI, AKR1B10P1, MTMR9LP, NPPB, CD2AP, NPW, C2orf68, CHST3, SLF2, BTBD19, SPP1, MCM5, ITGB1, LRCH3, CHD1, ARFIP1, MS4A6A, GSDMD, BCAT2, POC1B, KPLCE, APOA4, MFSD6L, SEPTIN4, LINC00626,
ZCCHC7, CASP2, STRA6, TXNIP, DDX17, ZNF99, CA14, NKX2-2, LOC728533, CFAP53, KANSL1, SLIRP-OT1, KRTAP9-2, ANXA5, LMAN1, GANAB, SLC9B1, GFOD3P, DNAH10, LOC440181, ATP2A1, TGFB3, SLC71A2, A2ML1, DNAJB11,
MYBPH, ZNF24, TFF3, P2RY8, TREML1, TMEM273, MATN2, C1QTNF3, MTUS1, MAP7, VSX1, TMEM235, KRTAP4-3, PGR, KIAA1958, SLC6A3, IFIT2, FBXO43, TCF12, SLC12A9, BMP5, ZNF227, TSPAN1, TGFA, EYA3,
PRSS58, HNRNPF, LOC643085, SOS2, GPR142, IL23A, HOXD1, HMX3, CIROZ, PDCL, BMP1, C21orf91, SOCS6, SMIM10, H2AJ, SLAMF9, LINC01554, FAM114A1, ENPP1, SH3BP2, MS4A4A, ZNF300P1, ZBED5, CRYAB, PLA2G10,
NME3, BAGE3, NEAT1, RNF222, OR1J4, CST7, SPRR2C, CCDC141, VAMP5, ZNF300, FIGNL1, MARCKSL1, FAM53B, ZNF761, FOXJ1, SNRPC, ZFP41, ALKBH5, SLC4A2, MYOG, ARHGAP19, LINC00852, FIRRE, LINC00475, DNAAF8,
S100A3, CD82, HAUS6, CTTN, MAGEA10, SYS1, LOC100289058, NKAPD1, OR11H4, RHNO1, LOC100132240, CLEC4M, SULT1C2, GP1BA, CGB5, NAALADL2, TMED4, G6PC3, PLIN4, PAQR6, RRBP1, LOC100130093, PHLDB1, ERICH4, LOC100287049,
LOC728673, HBEGF, CCDC89, OIP5, CDNF, IFNA4, BEST4, TEDAR, ACYP2, NKX6-1, PTMA, MYO15B, KIF5B, LOC100288798, LENG8, EEF1A1P12, SON, UFD1, ZNF486, OR10H5, IRGC, FNBP1, KRTAP10-7, SNHG29, ZNF76,
GIMAP1, CLIC6, TYMS, DCST2, H3-4, GUSBP1, BUB3, PFN1P2, LOC729839, RBM7, HMGCS2, KRTCAP3, PCMTD2, CHRAC1, PLEKHA7, CD93, ZNF28, THOC2, CXorf38, EFS, CHST6, ODAPH, GORASP1, ACP4, NBPF1,
TTC27, SHE, KDM8, MICALL1, TIMM21, VASP, CELA1, RIPPLY3, ANKRD13A, TTC32, APLF, DPT, PSMB11, GEMIN8P4, ADGRE2, TPH1, IGFL3, FLJ37201, MFSD2B, RRN3P2, NPC1, DUS3L, JUP, NAGA, FCRL5,
MIR1-1HG, NEB, EPCIP-AS1, ZNF160, ACSL1, HOXB3, ZNF595, TRAK2, TIPIN, TBX5, ZNF85, CASP16P, MYO1H, RASSF9, GPR27, PCSK9, RBPJL, PRSS47P, HFM1, IFNAR2, STYX, SLC35G4, RBM12B, ZFYVE16, IL7,
LCA5, LOC645195, SOCS3, CD27, KRTAP20-3, IL9R, ANP32BP1, DUS1L, SEMA6A, RBM22, TMEM40, COL8A2, VMAC, AQP1, LIMK2, IGLON5, KRTAP4-1, OR13C5, LSS, CARF, DEFB115, GSN, LTB4R, RAVER1, SSTR3,
CYP27A1, CFAP300, ZNF22, LINC00174, MAFG-AS1, BEST1, UBOX5, KLK14, TPO, SIGMAR1, HAUS3, TSBP1, NUCKS1, PHETA2, OR6T1, FRYL, GIMAP2, DEFA3, SLAIN1, JADE3, TREX1, VCY, RDX, DACT2, LOC100132249,
HMX1, RHBG, SLC35D2, CATSPER3, S1PR5, RBPJ, SETSIP, DDC, LOC100131170, MVP, PDIA4, ZNF683, E2F5, PIGA, MIR205HG, MAFA, SYT2, PIGT, RHO, CLCA4, TMED7, HLTF, LOC100147773, TASOR, PCP2,
KIF7, INPP1, CGB2, ALDH18A1, BTN2A1, S1PR2, CNTLN, NOX5, YTHDF1, LGALS4, GDF15, EPM2A, H2AX, NEDD1, FAM215A, MAGEB16, LOC100132977, UGGT1, POLK, PTCRA, PIK3R3, LOC283701, C6orf132, RAB2B, LOC646050,
DCAF8L2, GKN1, TNFAIP3, B3GNT6, ST13, MAT2A, ENOSF1, ERAS, SLC22A20P, NET1, CD209, RPS6KB2, RPL13AP17, HDAC3, SPACDR, TIGD1, ELOVL5, MRPS35, SIX6, NCBP3, KRT78, ZIC2, TAPT1-AS1, DYNC1LI2, DICER1-AS1,
EEF1A1P9, SH3D19, SMARCAD1, C9orf153, LINC02249, SPOCK2, DIPK2B, HDAC7, KRTAP26-1, SHMT1, AAR2, DNM1P46, LINC00265, MYADM, TMEM98, LOC284009, SIGLEC6, RGPD8, XAGE3, KIF13A, ITGBL1, PXK, AGMO, CALCA, ZBTB49,
TMEM167B, LOC401357, CIRBP-AS1, ACP5, CC2D1B, RBM39, FRAT2, GLTPD2, NUTM2E, LDLRAP1

Set: superior rostral gyrus, right
